Gene list: Mitochondrial Unfolded-Protein Response (UPRmt) WP525
Species: Caenorhabditis elegans
Database: WormEnrichr library WikiPathways 2018
Set type: genes taking part in a curated pathway

Genes (256):
ant-1.2, rps-18, spg-7, F55A11.4, mrps-9, yars-1, mrpl-4, ant-1.1, slc-25A26, tut-1, rpl-11.1, elpc-1, eif-2Bdelta, ant-1.4, qars-1, rps-7, rpl-12, F45E12.5, mrps-11, nars-1, mrpl-9, rplp-1, rpl-13A, rpl-8, mrpl-15,
rpl-18, F25B4.7, kars-1, slc-25A37, lars-2, dve-1, mrpl-11, rps-8, eef-1B.2, mrpl-41, rsl-24D1, eef-2, C47E12.2, phb-2, mrps-15, rpl-17, slc-25A18.1, mrpl-17, iars-1, mrps-12, rps-13, rpsa-1, K07A3.3, eif-3.K, Y43C5B.3,
rps-19, dif-1, rps-14, cif-1, clpp-1, rpl-36A, haf-1, mrps-18A, gcn-2, mrpl-35, rps-29, T26G10.3, rpl-30, rpl-23A.1, coa-1, eif-3.H, rps-26, vars-1, rps-21, slc-25A18.2, fars-3, C16C10.1, mrpl-2, rpl-28, rpl-35A,
rars-2, rpl-37.1, rps-12, tsfm-1, mrps-18C, rpl-39, rpl-13, mrps-23, rps-15, eif-2Bgamma, atfs-1, aars-2, rps-2, T05F1.8, F01G4.6, mrps-6, rps-28, rpl-32, rps-6, rpl-27, mrpl-12, slc-25A42, slc-25A21, rpl-4, T07A9.14,
tars-1, fau-1, dnj-10, rars-1, eif-6, rps-3A, nars-2, rpl-21, hars-1, egl-45, rps-27, rps-5, ubq-2, rpl-29, F13G3.7, eif-1.A, eif-2Balpha, K02F3.2, rpl-6, rpl-15, mrpl-16, rpl-14, mrpl-51, ife-5, gtf-2H3,
eif-3.L, dars-2, gfm-1, cpb-3, mrrf-1, T09F3.2, cpb-2, hsp-60, rps-24, mrps-30, ears-2, yars-2, ant-1.3, rpl-24, mrpl-47, misc-1, eif-3.B, eif-3.G, rps-27A, rpl-11.2, mrpl-20, ubl-5, eif-3.D, mrpl-49, erfa-1,
mrpl-13, rpl-31, eef-1A.1, slc-25A10, rpl-9, ife-1, eef-1A.2, rpl-3, rps-3, glp-4, mars-1, rpl-10a, rps-23, lonp-1, mrps-7, metl-17, rps-4, rpl-37.2, eif-2alpha, T10F2.2, aars-1, tufm-2, dars-1, rpl-27A, eef-1B.1,
R07B7.10, elpc-3, C37C3.2, C14C10.1, mrps-2, rpl-18A, Y41D4A.6, gars-1, lars-1, rpl-23, mrps-18B, prx-10, ZK1236.1, rpl-19, iff-1, utp-11, cpb-1, Y37B11A.3, rpl-38, rpl-35, K11H3.3, mrpl-22, rps-20, rps-15A, rpl-22,
C33F10.12, F17E5.2, D2030.2, iff-2, mrps-18.C, eif-2beta, tomm-40, mrpl-36, ears-1, timm-23, inf-1, rps-16, ucp-4, sars-1, secs-1, mrpl-32, Y66D12A.7, eif-3.C, rpl-10L, mtrf-1L, rps-9, rpl-34, rpl-5, R07E3.4, eif-3.I,
eef-1G, mrpl-23, rps-11, rpl-36, slc-25A29, rpl-26, mrps-21, mrps-16, eif-2A, ife-3, ife-2, slc-25A32, fog-1, mrps-14, T23F2.2, rps-17, ife-4, hsp-6, mrps-5, slc-25A51, Y54G11A.17, mrps-24, mrpl-19, slfl-5, gsp-1,
eif-3.F, iffb-1, rpl-37A, mrpl-24, rpl-23A.2, eif-3.E
